Organism: Rattus norvegicus
Source: Alliance of Genome Resources disease annotations
Evidence codes: IEA electronic annotation

Associated genes (2):
- Gip (gastric inhibitory polypeptide): marker via orthology, IEA based on GIP (Hsa)
- Nfasc (neurofascin): implicated via orthology, IEA based on NFASC (Hsa)

Further genes annotated to more specific terms (37):
Ambra1, Aptx, Atp2b3, Atxn1, Atxn2, Atxn2l, Atxn7, Atxn7l1, Atxn7l2, Bdnf, Coq2, Dbh, Elp1, Elp3, Fas, Hspa5, Igf2, Klk6, Lbx1, Mir499a, Mir96, Mt3, Myo1h, Nup62, Pde10a,
Phox2b, Scn9a, Slc1a1, Slc6a2, Slc6a3, Slc6a6, Snca, Tbp, Tbpl1, Tbpl2, Tlx3, Vac14

Disease: autonomic nervous system disease
A peripheral nervous system disease that is located in the autonomic nervous system.
Identifier: DOID:11465
Synonyms: ANS (autonomic nervous system) diseases; ANS Disease; ANS diseases; Autonomic Central Nervous System Diseases; Autonomic Disease; Autonomic Diseases
Parent terms: is a peripheral nervous system disease
Child terms with annotated genes: congenital central hypoventilation syndrome (5); paroxysmal extreme pain disorder (1); autonomic neuropathy (1); Primary Dysautonomias (30)
